Compound: PYROGALLOL RED
Species: Homo sapiens
Database: DGIdb

Targets (25):
- NSD2 (nuclear receptor binding SET domain protein 2): DTC
- POLK (DNA polymerase kappa): DTC
- ATXN2 (ataxin 2): DTC
- WRN (WRN RecQ like helicase): DTC
- CASP6 (caspase 6): DTC
- BAZ2B (bromodomain adjacent to zinc finger domain 2B): DTC
- VDR (vitamin D receptor): DTC
- CBX1 (chromobox 1): DTC
- ALPL (alkaline phosphatase, biomineralization associated): DTC
- RAPGEF3 (Rap guanine nucleotide exchange factor 3): DTC
- APEX1 (apurinic/apyrimidinic endodeoxyribonuclease 1): DTC
- ATAD5 (ATPase family AAA domain containing 5): DTC
- POLH (DNA polymerase eta): DTC
- BLM (BLM RecQ like helicase): DTC
- PLK1 (polo like kinase 1): DTC
- FASN (fatty acid synthase): DTC
- L3MBTL1 (L3MBTL histone methyl-lysine binding protein 1): DTC
- RELA (RELA proto-oncogene, NF-kB subunit): DTC
- KDM4C (lysine demethylase 4C): DTC
- POLI (DNA polymerase iota): DTC
- TNNC1 (troponin C1, slow skeletal and cardiac type): DTC
- TNNT2 (troponin T2, cardiac type): DTC
- TNNI3 (troponin I3, cardiac type): DTC
- MMP14 (matrix metallopeptidase 14): DTC
- KDM4A (lysine demethylase 4A): DTC
